# Cpeb1

Organism: Mus musculus
Source: miEAA, NPInter mature

microRNAs (6):
mmu-miR-682, mmu-miR-431-3p, mmu-miR-497b, mmu-miR-140-3p, mmu-miR-5129-3p, mmu-miR-455-3p
